POU6F1 (POU class 6 homeobox 1)
Homo sapiens, TransmiR v3, ChIP-seq

Level 1: binding at a predicted promoter (1):
- hsa-mir-612
